Gene set: MP_INCREASED_TOTAL_RETINA_THICKNESS
Species: Mus musculus
Database: MSigDB 2026.2.Mm, Mammalian Phenotype Ontology
Description: increased width of the retina through the center plane
Exact source: MP:0011964

Members (29):
Evi5l, Mettl23, Aqp6, Eif4g1, Crybb1, Mab21l1, Scrib, Arhgef40, Lca5l, Tbl1xr1, Hnf4a, Ppp4r3b, Aldh1a3, Carmil2, Ambra1, Gli3, Dscaml1, Prss56, Rtn4, Cdsn, Wipi2, Nlrp2, Cacng7, Uso1, Frem2,
Clpsl2, Prox1, Map7d3, 9930012K11Rik
